# JUN kinase kinase kinase activity

Organism: Canis lupus familiaris
Source: Gene Ontology annotations
Aspect: molecular function
Evidence codes: IBA biological aspect of ancestor; IEA electronic annotation

Catalysis of the reaction: JNKK + ATP = JNKK phosphate + ADP. This reaction is the phosphorylation and activation of JUN kinase kinases (JNKKs).

Genes annotated directly: enables, IBA; IEA (6):
LRRK2, MAP3K10, MAP3K11, MAP3K21, RIPK1, RIPK2

Genes annotated directly: enables, IEA (4):
- MAP3K20 (mitogen-activated protein kinase kinase kinase 20)
- RIPK3 (receptor interacting serine/threonine kinase 3)
- MAP3K9 (mitogen-activated protein kinase kinase kinase 9)
- MAP3K5 (mitogen-activated protein kinase kinase kinase 5)

Identifier: GO:0004706
Synonyms: JNKKK
Parent terms: is a MAP kinase kinase kinase activity
